Organism: Rattus norvegicus
Source: Gene Ontology annotations
Aspect: biological process
Evidence codes: IBA biological aspect of ancestor; IEA electronic annotation; ISO sequence orthology; ISS sequence or structural similarity

Genes annotated directly (5):
- Arl8a (ARF like GTPase 8A): involved in, IBA
- Arl8b (ARF like GTPase 8B): involved in, ISS; IBA; IEA; ISO
- C9orf72 (C9orf72, member of C9orf72-SMCR8 complex): involved in, ISS; IEA; ISO
- Plekhm1 (pleckstrin homology and RUN domain containing M1): involved in, ISS; ISO
- Snapin (SNAP-associated protein): acts upstream of or within, ISO | involved in, IBA

Genes annotated directly: involved in, ISO (8):
Vps41, Vps39, Ube2m, Chmp2a, Chmp2b, Chmp4b, Chmp4c, Chmp1b

Genes annotated directly: involved in, IEA; ISO (5):
- Chmp1a (charged multivesicular body protein 1A)
- Chmp3 (charged multivesicular body protein 3)
- Chmp5 (charged multivesicular body protein 5)
- Chmp6 (charged multivesicular body protein 6)
- Chmp7 (charged multivesicular body protein 7)

GO term: late endosome to lysosome transport
The directed movement of substances from late endosome to lysosome.
Identifier: GO:1902774
Parent terms: is a lysosomal transport
